Organism: Mus musculus
Source: SMPDB, Enrichment Map gene sets
Note: members projected from human orthologs

Genes (37):
Ada, Adcy2, Adsl, Adss2, Ak1, Ampd1, Aprt, Atad1, Atic, Dguok, Entpd5, Entpd8, Gart, Gda, Gmpr, Gmps, Gucy1a2, Gucy1b1, Guk1, Hprt1, Impdh1, Itpa, Nme6, Nt5c2, Nudt2,
Nudt5, Paics, Pde10a, Pde4d, Pfas, Pnp, Ppat, Prps1l1, Rrm1, Rrm2, Txn1, Xdh

Pathway: Xanthine Dehydrogenase Deficiency (Xanthinuria)
Identifier: SMP0000220
